Disease: Skin Neoplasms
Species: Homo sapiens
Database: Comparative Toxicogenomics Database
Identifier: MESH:D012878

Marker or mechanism genes (55):
- AIRE (autoimmune regulator): PMID 26168014
- AKT1 (AKT serine/threonine kinase 1): PMID 21351258
- AQP3 (aquaporin 3 (Gill blood group)): PMID 21401805
- ASIP (agouti signaling protein): PMID 18488027
- CASP10 (caspase 10): PMID 18563783
- CASP8 (caspase 8): PMID 18563783
- CEBPA (CCAAT enhancer binding protein alpha): PMID 21346772
- CSNK2A1 (casein kinase 2 alpha 1): PMID 18572023
- CSNK2A2 (casein kinase 2 alpha 2): PMID 18572023
- CSNK2B (casein kinase 2 beta): PMID 18572023
- EPHX1 (epoxide hydrolase 1): PMID 26295053
- ERBB4 (erb-b2 receptor tyrosine kinase 4): PMID 19718025
- ERCC2 (ERCC excision repair 2, TFIIH core complex helicase subunit): PMID 26295053
- FLT1 (fms related receptor tyrosine kinase 1): PMID 19718025
- GJA1 (gap junction protein alpha 1): PMID 7586191
- GJB2 (gap junction protein beta 2): PMID 7586191
- GJB5 (gap junction protein beta 5): PMID 7586191
- GLI2 (GLI family zinc finger 2): PMID 10700170
- GSTT1 (glutathione S-transferase theta 1): PMID 26295053
- GYPA (glycophorin A (MNS blood group)): PMID 17029826
- HCAR2 (hydroxycarboxylic acid receptor 2): PMID 21655214
- HCAR3 (hydroxycarboxylic acid receptor 3): PMID 21655214
- HIF1A (hypoxia inducible factor 1 subunit alpha): PMID 19276359
- HRAS (HRas proto-oncogene, GTPase): PMID 15958052, 18758463, 24898257, 26558449, 8330346
- IGF1 (insulin like growth factor 1): PMID 24353828
- IGF1R (insulin like growth factor 1 receptor): PMID 10365914
- IL1A (interleukin 1 alpha): PMID 8435107
- IVL (involucrin): PMID 18572023
- KRT1 (keratin 1): PMID 18572023
- KRT10 (keratin 10): PMID 18572023
- KRT17 (keratin 17): PMID 26168014
- LORICRIN (loricrin cornified envelope precursor protein): PMID 18572023
- MMP9 (matrix metallopeptidase 9): PMID 18572023
- NFE2L2 (NFE2 like bZIP transcription factor 2): PMID 18572023
- NOTCH1 (notch receptor 1): PMID 27923803
- NOTCH2 (notch receptor 2): PMID 27923803
- NOTCH3 (notch receptor 3): PMID 27923803
- NOTCH4 (notch receptor 4): PMID 27923803
- ODC1 (ornithine decarboxylase 1): PMID 2591024, 7653998
- POT1 (protection of telomeres 1): PMID 24686849
- PPARD (peroxisome proliferator activated receptor delta): PMID 19748995, 21159610
- PTCH1 (patched 1): PMID 9581815
- PTGS2 (prostaglandin-endoperoxide synthase 2): PMID 17499752, 19748995, 21159610
- PTK2B (protein tyrosine kinase 2 beta): PMID 19718025
- RELA (RELA proto-oncogene, NF-kB subunit): PMID 23069812
- SMO (smoothened, frizzled class receptor): PMID 9581815
- SOD2 (superoxide dismutase 2): PMID 11507057, 20454814, 22009531, 25362851
- SP1 (Sp1 transcription factor): PMID 22009531
- TGFB1 (transforming growth factor beta 1): PMID 8148055
- TGFBR1 (transforming growth factor beta receptor 1): PMID 21358634
- TIMP3 (TIMP metallopeptidase inhibitor 3): PMID 36499314
- TP53 (tumor protein p53): PMID 22009531, 27923803
- TYR (tyrosinase): PMID 18488027
- XPA (XPA, DNA damage recognition and repair factor): PMID 10755388, 16962818
- XRCC3 (X-ray repair cross complementing 3): PMID 11059748, 16501254

Therapeutic target genes (5):
- CSF3 (colony stimulating factor 3): PMID 9774950
- NPPA (natriuretic peptide A): PMID 18004088
- NPPC (natriuretic peptide C): PMID 37352108
- PPARD (peroxisome proliferator activated receptor delta): PMID 19748995, 21159610
- SOD2 (superoxide dismutase 2): PMID 11507057, 20454814, 22009531, 25362851
